Organism: Xenopus tropicalis
Source: Gene Ontology annotations
Aspect: biological process
Evidence codes: IBA biological aspect of ancestor; IEA electronic annotation; ISS sequence or structural similarity

Genes annotated directly (1):
- mfsd2b (major facilitator superfamily domain-containing protein 2b): acts upstream of or within, ISS | involved in, IBA

Genes annotated directly: acts upstream of or within, IEA (21):
- apoa1 (apolipoprotein A-I)
- apoa4 (apolipoprotein A4)
- apoa5 (apolipoprotein A5)
- apob (apolipoprotein B)
- apoc2 (apolipoprotein C-II)
- apoe (apolipoprotein E)
- apol3 (apolipoprotein L3)
- apol6 (apolipoprotein L6)
- apold1 (apolipoprotein L domain containing 1)
- esyt1 (extended synaptotagmin-like protein 1)
- esyt2 (extended synaptotagmin-like protein 2)
- esyt3 (extended synaptotagmin protein 3)
- LOC101730424 (apolipoprotein L6)
- LOC101734993 (apolipoprotein L3-like)
- mttp (microsomal triglyceride transfer protein, gene 1)
- mttp.2 (microsomal triglyceride transfer protein, gene 2)
- osbpl10 (oxysterol binding protein like 10)
- scp2 (sterol carrier protein 2)
- vtga1 (vitellogenin-A1)
- vtga2 (vitellogenin A2)
- XB6038542 (uncharacterized XB6038542)

Genes annotated directly: involved in, IBA (12):
LOC108644461, abca4, abca3, spns2, abca10, abca8, LOC116409696, LOC116407817, abca12, gm2a, abca2, abca5

Further genes annotated to more specific terms (147):
- pla2g1b (phospholipase A2 group IB)
- stra6l (stra6-like gene 1)
- slc10a2 (solute carrier family 10 (sodium/bile acid cotransporter), member 2)
- npc1 (NPC intracellular cholesterol transporter 1)
- pla2g1bl (phospholipase A2 group IB like)
- cd36l (CD36 molecule (thrombospondin receptor)-like)
- crabp1 (cellular retinoic acid binding protein 1)
- atp10d (ATPase, class V, type 10D)
- pitpnc1 (phosphatidylinositol transfer protein, cytoplasmic 1)
- slc27a2 (solute carrier family 27 (fatty acid transporter), member 2)
- plscr2 (phospholipid scramblase 2)
- abcd2 (ATP binding cassette subfamily D member 2)
- gramd1c (GRAM domain containing 1C)
- crabp2 (cellular retinoic acid binding protein 2)
- slc27a3 (solute carrier family 27 member 3)
- gramd1b (GRAM domain containing 1B)
- atp8a2 (ATPase, aminophospholipid transporter, class I, type 8A, member 2)
- gltpd2 (glycolipid transfer protein domain containing 2)
- npc1l1 (NPC1 like 1)
- slc66a2.2 (solute carrier family 66 member 2, gene 2)
- plscr1 (phospholipid scramblase 1)
- slc27a4 (solute carrier family 27 member 4)
- LOC116407767
- fabp1 (fatty acid binding protein 1)
- slc10a6 (solute carrier family 10 (sodium/bile acid cotransporter), member 6)
- rbp2 (retinol binding protein 2)
- tmem30b (transmembrane protein 30B)
- soat1 (sterol O-acyltransferase 1)
- LOC101733674
- tnfaip8l3 (TNF alpha induced protein 8 like 3)
- LOC100490855 (anoctamin-9)
- prelid3b (PRELI domain containing 3B)
- pla2g12b (phospholipase A2 group XIIB)
- LOC116407702 (phospholipase A2-like)
- pitpnb (phosphatidylinositol transfer protein beta)
- atp10a (ATPase, class V, type 10A)
- atp8b3 (ATPase, aminophospholipid transporter, class I, type 8B, member 3)
- star (steroidogenic acute regulatory protein)
- rbp4 (retinol binding protein 4)
- vps13a (vacuolar protein sorting 13 homolog A)
- npc2 (Niemann-Pick disease, type C2)
- LOC100493137 (cytoplasmic phosphatidylinositol transfer protein 1)
- ano9 (anoctamin 9)
- ano3 (anoctamin 3)
- stra6l.3 (stimulated by retinoic acid gene 6 protein like gene 3)
- LOC101732542 (anoctamin-9-like)
- LOC116409852 (phospholipid scramblase 1-like)
- gramd1a (GRAM domain containing 1A)
- ano6 (anoctamin 6)
- abcd3 (ATP binding cassette subfamily D member 3)
- triap1 (TP53 regulated inhibitor of apoptosis 1)
- pitpnc1l (phosphatidylinositol transfer protein cytoplasmic 1 like)
- prelid2 (PRELI domain containing 2)
- LOC101730739 (sterol O-acyltransferase 2)
- LOC100488353 (sodium-coupled monocarboxylate transporter 1)
- ldlr (low density lipoprotein receptor)
- slco1a2 (solute carrier organic anion transporter family member 1A2)
- atp8a1 (ATPase, aminophospholipid transporter (APLT), class I, type 8A, member 1)
- mfsd2a (major facilitator superfamily domain containing 2A)
- relch (RAB11 binding and LisH)
- apom (apolipoprotein M)
- stard5
- abcg5 (ATP binding cassette subfamily G member 5)
- slc51a (solute carrier family 51 member A)
- tmem30a (transmembrane protein 30A)
- pitpnm3 (PITPNM family member 3)
- slc66a2 (solute carrier family 66 member 2, gene 1)
- vps13c (vacuolar protein sorting 13 homolog C)
- abcd1 (ATP binding cassette subfamily D member 1)
- fabp6 (fatty acid binding protein 6, ileal)
- pla2g2d (phospholipase A2 group IID)
- slc10a4 (solute carrier family 10 member 4)
- atp11c (ATPase, class VI, type 11C)
- atp11b (ATPase, class VI, type 11B)
- pitpnm2 (phosphatidylinositol transfer protein membrane associated 2)
- plscr5 (phospholipid scramblase family member 5)
- fabp2 (fatty acid binding protein 2)
- atp9a (ATPase, class II, type 9A)
- xkr6 (X-linked Kx blood group related 6)
- plscr4 (phospholipid scramblase 4)
- plscr3 (phospholipid scramblase 3)
- rbp1 (retinol binding protein 1)
- slco3a1 (solute carrier organic anion transporter family member 3A1)
- ano4 (anoctamin 4)
- xkr4 (XK related 4)
- atp10b (ATPase, class V, type 10B)
- pitpna (phosphatidylinositol transfer protein alpha)
- pla2g2e (phospholipase A2 group IIE)
- cpt1b (carnitine palmitoyltransferase 1B)
- LOC100497953 (uncharacterized LOC100497953)
- XB5907626 (provisional ortholog of fatty acid binding protein 1)
- xkr7 (X-linked Kx blood group related 7)
- cd36 (CD36 molecule (CD36 blood group))
- arv1 (ARV1 homolog, fatty acid homeostasis modulator)
- fabp3 (fatty acid binding protein 3)
- stard4
- fabp4 (fatty acid binding protein 4, adipocyte)
- ano7 (anoctamin 7)
- cert1 (ceramide transporter 1)
- atp8b1 (ATPase phospholipid transporting 8B1)
- ano5 (anoctamin 5)
- pla2g3 (phospholipase A2 group III)
- LOC101732034 (uncharacterized LOC101732034)
- abcd4 (ATP binding cassette subfamily D member 4)
- LOC100489081 (phospholipid scramblase 2)
- slc51b (solute carrier family 51 subunit beta)
- slc27a6 (solute carrier family 27 member 6)
- rbp5 (retinol binding protein 5)
- cetp (cholesteryl ester transfer protein)
- stra6 (signaling receptor and transporter of retinol STRA6)
- slc5a8 (solute carrier family 5 member 8, gene 1)
- abcb11.2 (ATP binding cassette subfamily B member 11, gene 2)
- atp8b4 (ATPase, class I, type 8B, member 4)
- abcg8 (ATP binding cassette subfamily G member 8)
- plekha8 (pleckstrin homology domain containing A8)
- slc10a3 (solute carrier family 10 member 3)
- LOC101732476 (anoctamin-9)
- oc90 (otoconin 90)
- gltp (glycolipid transfer protein)
- atp9b (ATPase, class II, type 9B)
- scarb1 (scavenger receptor class B member 1)
- XB994119 (provisional ortholog of ATPase phospholipid transporting 8B2)
- abcg1 (ATP binding cassette subfamily G member 1)
- atp11a (ATPase, class VI, type 11A)
- abcg4 (ATP binding cassette subfamily G member 4)
- prelid1 (PRELI domain containing 1)
- cptp (ceramide-1-phosphate transfer protein)
- abca1 (ATP binding cassette subfamily A member 1)
- proca1 (protein interacting with cyclin A1)
- pla2g12a (phospholipase A2 group XIIA)
- tmem221 (transmembrane protein 221)
- slco1c1 (solute carrier organic anion transporter family member 1C1)
- slco2a1 (solute carrier organic anion transporter family member 2A1)
- rft1 (RFT1 homolog)
- pltp (phospholipid transfer protein)
- pitpnb.2 (phosphatidylinositol transfer protein beta)
- pmp2 (peripheral myelin protein 2)
- vps13d (vacuolar protein sorting 13 homolog D)
- slco1b3 (solute carrier organic anion transporter family member 1B3)
- slc10a1 (solute carrier family 10 (sodium/bile acid cotransporter), member 1)
- soat2 (sterol O-acyltransferase 2)
- prelid3a (PRELI domain containing 3A)
- xkr8 (X-linked Kx blood group related 8)
- stard3nl (STARD3 N-terminal like)
- LOC101731311 (phospholipid scramblase 1-like)
- cpt2 (carnitine palmitoyltransferase 2)
- stard3

GO term: lipid transport
The directed movement of lipids into, out of or within a cell, or between cells, by means of some agent such as a transporter or pore. Lipids are compounds soluble in an organic solvent but not, or sparingly, in an aqueous solvent.
Identifier: GO:0006869
Parent terms: is a transport; part of lipid localization
Child terms with annotated genes: lipid transport involved in lipid storage (2); bile acid and bile salt transport (12); fatty acid transport (40); phospholipid transport (63); sterol transport (31); intracellular lipid transport (17); acylglycerol transport (1); lipid translocation (44); ceramide transport (6); glycolipid transport (1); isoprenoid transport (4); intermembrane lipid transfer (7); lipid import into cell (9); lipid transport across blood-brain barrier (1)
